Organism: Arabidopsis thaliana
Source: Gene Ontology annotations
Aspect: cellular component
Evidence codes: IBA biological aspect of ancestor; IDA direct assay; IEA electronic annotation

Genes annotated directly (35):
- COBL11 (COBRA-like protein 11 precursor): is active in, IBA | located in, IDA PMID:23384085; IDA PMID:38007687
- REN1 (Rho GTPase activation protein (RhoGAP) with PH domain-containing protein): located in, IDA PMID:19108776
- PIP5K6 (Phosphatidylinositol-4-phosphate 5-kinase family protein): located in, IDA PMID:21189293; IEA
- PIN1 (Auxin efflux carrier family protein): located in, IDA PMID:33705718
- PIP5K4 (phosphatidyl inositol monophosphate 5 kinase 4): located in, IDA PMID:19060112; IEA
- RIC7: located in, IDA PMID:11752391
- CCC1 (cation-chloride co-transporter 1): is active in, IBA
- RIC1 (ROP-interactive CRIB motif-containing protein 1): is active in, IBA | located in, IDA PMID:11752391
- PIP5K5 (phosphatidylinositol- 4-phosphate 5-kinase 5): located in, IDA PMID:19060112; IEA
- RIC5 (ROP-interactive CRIB motif-containing protein 5): is active in, IBA | located in, IDA PMID:11752391
- ENP (Phototropic-responsive NPH3 family protein): located in, IDA PMID:33705718
- VAMP726 (vesicle-associated membrane protein 726): located in, IDA PMID:37805949
- AT5G05840 (replication factor C subunit, putative (DUF620)): located in, IDA PMID:41876266
- RIC6 (ROP-interactive CRIB motif-containing protein 6): located in, IDA PMID:11752391
- COBL10 (COBRA-like protein 10 precursor): is active in, IBA | located in, IDA PMID:23384085; IDA PMID:24963069
- CNGC18 (cyclic nucleotide-gated channel 18): is active in, IBA | located in, IDA PMID:17726111
- AT1G05577 (UPSTREAM OF FLC protein (DUF966)): located in, IDA PMID:30737509; IDA PMID:32004461
- AT2G38070 (LOW protein: UPF0503-like protein, putative (DUF740)): located in, IDA PMID:28877333
- ROPGEF10 (ROP uanine nucleotide exchange factor 10): is active in, IDA PMID:23915272
- ROPGEF1 (rho guanyl-nucleotide exchange factor 1): located in, IDA PMID:16415208
- ANX1 (Malectin/receptor-like protein kinase family protein): located in, IDA PMID:19736323
- PRK1 (Leucine-rich repeat protein kinase family protein): located in, IDA PMID:18591430
- OPS (LOW protein: UPF0503-like protein, putative (DUF740)): located in, IDA PMID:22395740; IDA PMID:28652362
- AT2G21480 (Malectin/receptor-like protein kinase family protein): located in, IDA PMID:29242234
- ROPGEF4 (RHO guanyl-nucleotide exchange factor 4): is active in, IDA PMID:23915272
- AT4G39110 (Malectin/receptor-like protein kinase family protein): located in, IDA PMID:29242234
- AT3G55720 (replication factor C subunit, putative (DUF620)): located in, IDA PMID:41876266
- RIC4 (ROP-interactive CRIB motif-containing protein 4): located in, IDA PMID:11752391; IDA PMID:15824136
- PRK6 (Leucine-rich repeat protein kinase family protein): located in, IDA PMID:35861414
- SYP131 (syntaxin of plants 131): located in, IDA PMID:37805949
- PIP5K3 (1-phosphatidylinositol-4-phosphate 5-kinase 3): located in, IDA PMID:18281506
- PID (Protein kinase superfamily protein): located in, IDA PMID:33705718
- PRK3 (Leucine-rich repeat protein kinase family protein): located in, IDA PMID:35861414
- ANX2 (Malectin/receptor-like protein kinase family protein): located in, IDA PMID:19736323
- NPY5 (Phototropic-responsive NPH3 family protein): located in, IDA PMID:33705718

GO term: apical plasma membrane
The region of the plasma membrane located at the apical end of the cell.
Identifier: GO:0016324
Parent terms: is a plasma membrane region; part of apical part of cell
